CLCA3P IDG ionchannel ARCHS4 coexpression
Homo sapiens, Enrichr library ARCHS4 IDG Coexp

Set type: genes whose expression correlates most with the named gene across public RNA-seq samples
Resource: http://amp.pharm.mssm.edu/archs4

Genes (299):
SLC71A3P FNTAP2 SNX19P3 PROKR1 C17orf100 MYH13 CLN5 OR2A1 FSIP2 NOL4 TEK FAM197Y7 RP11-1221G12.2 PHACTR4 RP11-92C4.4 PPM1J C19orf73 RP11-574E24.3 ST18 GHR AC080125.1 ASB6 SPATA6L RP11-553K23.2 RP5-1052I5.2
RP11-350O14.18 EZH2P1 SYNJ2BP-COX16 RP11-77K12.5 ATP5F1BP1 CH17-478G19.2 RP1-152L7.8 CACFD1 RP1-101G11.2 RP11-488L18.6 LHX6 CTD-2014N11.1 MTRNR2L13 RP11-543E8.2 IVD SPDYE18 DPY19L1P2 RP11-141O19.1 SCN3A DFFB MTND5P10 SLC16A14 SLC35B1 MTCO1P14 RPL35P5
GABRA2 GBX1 CCL1 RP11-178C3.1 MUC22 EI24P2 HAUS1P3 RP11-749H20.3 RPL30P2 RPS26P2 MBIP RP11-73B8.2 GALE TBP CCDC125 RUSC2 SZT2 CDH8 CH17-262O2.1 NCOR1P1 RP11-347C18.1 SHISA9 CCL3P1 CFAP69 SLC44A5
NKAPD1 NOPCHAP1 ZNF670-ZNF695 HNRNPA1P68 AC009133.23 TMPRSS11BNL MTND5P19 NPW RP11-350D17.3 RP11-768G7.1 RPS4XP17 LA16C-3G11.7 RP11-84A14.6 ACTG1P21 HMGB3P7 ZC3H11D ACTG1P12 COX6CP10 SLC29A3 SNRPGP4 GDAP1 FTH1P24 SUMO2P14 RPL7P5 EEF1A1P27
LDHAL6CP GSTA4 DZIP3 PGBDF PRH1-PRR4 PRSS46P ARHGAP28 SNRPCP2 RPL12P2 GTF2IP7 PPIAP33 RP11-313E4.1 FOXD4L5 RAP1AP GH1 AC012513.4 NPLOC4 CCNP NPNT TAS2R50 DPF2 PKD2L2 RPSAP23 CTD-2666L21.1 FTH1P5
RP1-39G22.4 MTMR6 CD200 EIF4A1P6 SOX6 RPL17P51 RP11-963H1.1 VPS33A ENOX1 PRKAR1AP1 ROCK1P1 EFCAB7 RP11-505K9.4 PHB1P9 CTD-2538A21.1 AC008072.1 RP11-574M7.1 AC010547.9 RP11-342L8.2 RP3-406A7.5 DDHD2 TMEM41A STMN1P1 DLL1 RP11-403B2.10
RSL24D1P11 EPPIN CCDC122 ELOVL4 RP11-144O23.22 RP11-305L7.5 ZNF582 CCDC171 FBXO15 CCDC88A AP1AR RP11-329A14.2 PCDHGA2 RPL34P33 FRMPD3 RP11-538P18.1 SERPINB10 AC002310.11 DLGAP2 TBCK FRG1 C18orf32 AF011889.5 RP11-1036E20.7 B4GALNT2
RP3-426I6.2 ERI2 FOLH1B TRIM36 ELANE MEST RP11-17M15.2 LRRC53 CACNA1C HTRA4 RPL19P14 OXR1 NDUFAF4P1 NXNL2 NKX2-1 STARD6 TRAPPC3L P3H4 BMS1P13 TMPRSS11F RP11-255H23.5 RP11-91P24.3 RP11-114H24.4 TSPOAP1 PGAM1P6
PPM1AP1 RP11-369G6.2 ZNF454 RP5-837J1.1 DEFB108B ASB3 CENPVL1 HNRNPA1P12 AC004754.3 ZFP37 AC004980.8 FAM197Y3 FTH1P25 ERVW-1 EIF4BP2 RP1-146I3.1 RP11-312J18.3 PPP2CA LIPJ CYB5R4 CRADD PKIA RPSAP31 MSTN PPP2R2B
GRIK3 COX5BP1 TRIM34 PRTN3 AF196972.4 GLULP5 MYH4 RPL10L COX6CP16 DELEC1 B3GALT2 PGAP1 MAP1LC3BP1 RP11-667K14.8 RP11-480I12.2 EXOC5 CEP170 ZNF708 PRSS57 DCAF13P3 TPH2 CRHR1 AC092569.2 HNRNPA1L3 RP11-697E2.7
RP11-1012A1.7 RP11-754I20.3 FAM13C RP11-834C11.7 GHRHR AC019109.1 ARIH2OS FGF14 RP11-392E22.5 ABC13-47656900H15.1 GNG2 ARC NUDT11 UBE2Q2P16 RAD51AP1P1 RP11-124D2.7 RP11-317B17.4 RPS23P7 TRIM9 ADAMTS20 PTPRO RP11-927P21.7 ADAM32 RP11-215P8.1 KYNU
AP004290.1 OR2C3 NDUFB4P1 RP11-356M20.1 R3HDM1 RP1-290F12.3 DUSP8P5 TUBB3 AC068137.13 TSGA10IP RP11-329A14.1 RPL29P30 GADL1 SALL4P7 IFNA20P TUBB4AP1 HSPD1P3 RP11-421K23.1 RP4-728D4.3 RP11-488L18.3 AC092835.2 KLHL13 CH17-53B9.2 C2orf80
